Campylobacter jejuni: curated Gene Ontology annotations
Source: UniProt-GOA
Evidence codes: EXP inferred from experiment; IMP mutant phenotype

UDP-N-acetyl-D-mannosamine dehydrogenase activity (molecular function, GO:0089714)
- HS11.16 (UDP-N-acetyl-D-mannosamine dehydrogenase): enables, EXP PMID:38382015

UDP-N-acetylglucosamine 2-epimerase activity (molecular function, GO:0008761)
- HS11.17 (UDP-N-acetylglucosamine 2-epimerase): enables, EXP PMID:38382015

regulation of DNA-templated transcription (biological process, GO:0006355)
- arsR (HTH arsR-type domain-containing protein): involved in, IMP PMID:19502436

response to antibiotic (biological process, GO:0046677)
- aadK (Aminoglycoside 6-adenylyltransferase): involved in, IMP PMID:15917546
